# Right Ventricular Hypertrophy

Organism: Rattus norvegicus
Source: Rat Genome Database disease ontology annotations
Evidence codes: IDA direct assay; IEP expression pattern; IMP mutant phenotype; ISO sequence orthology

Enlargement of the RIGHT VENTRICLE of the heart. This increase in ventricular mass is often attributed to PULMONARY HYPERTENSION and is a contributor to cardiovascular morbidity and mortality.

Genes annotated directly (65):
- Ace (angiotensin I converting enzyme): IEP PMID:7585810
- Akt1 (AKT serine/threonine kinase 1): treatment, IDA PMID:21357504
- Bax (BCL2 associated X, apoptosis regulator): treatment, IEP PMID:26959484
- Ca9 (carbonic anhydrase 9): IEP PMID:16714773
- Cdh5 (cadherin 5): IEP PMID:25593290
- Csrp3 (cysteine and glycine rich protein 3): IEP PMID:11113014
- Ctnnd1 (catenin delta 1): treatment, IEP PMID:25593290
- Cxcr4 (C-X-C motif chemokine receptor 4): treatment, IMP PMID:21294880
- Dhcr7 (7-dehydrocholesterol reductase): ISO from ClinVar PMID:11241839
- Egfr (epidermal growth factor receptor): treatment, IMP PMID:31264901
- Eng (endoglin): ISO PMID:20042709
- Fat4 (FAT atypical cadherin 4): ISO from ClinVar
- Gh1 (growth hormone 1): treatment, ISO PMID:20060348
- Gja1 (gap junction protein, alpha 1): ISO from CTD PMID:36720419
- Grk2 (G protein-coupled receptor kinase 2): IEP PMID:23124027
- Hand2 (heart and neural crest derivatives expressed 2): IEP PMID:12955401
- Hdac1 (histone deacetylase 1): IEP PMID:22711276
- Hdac5 (histone deacetylase 5): IEP PMID:22711276
- Hmox1 (heme oxygenase 1): ISO PMID:12230867; ISO PMID:14587309
- Htr1b (5-hydroxytryptamine receptor 1B): ISO PMID:11739290
- Igf1 (insulin-like growth factor 1): treatment, IEP PMID:10090325
- Igf1r (insulin-like growth factor 1 receptor): treatment, IDA PMID:10090325
- Il6 (interleukin 6): treatment, IEP PMID:26959484
- Jup (junction plakoglobin): ISO PMID:10902626
- Kcnn4 (potassium calcium-activated channel subfamily N member 4): treatment, IEP PMID:26959484
- Lepr (leptin receptor): ISO from CTD PMID:30689673
- Me1 (malic enzyme 1): IEP PMID:23794090
- Me2 (malic enzyme 2): IEP PMID:23794090
- Med13 (mediator complex subunit 13): IEP PMID:25287062
- Mir20a (microRNA 20a): ISO from CTD PMID:32720422
- Mmp2 (matrix metallopeptidase 2): IEP PMID:17913382
- Mmp9 (matrix metallopeptidase 9): IEP PMID:17913382
- Mtor (mechanistic target of rapamycin kinase): treatment, IMP PMID:21357504
- Mtpn (myotrophin): IEP PMID:10329199
- Myh4 (myosin heavy chain 4): IEP PMID:25060722
- Nfatc3 (nuclear factor of activated T-cells 3): ISO PMID:9568714
- Nfatc4 (nuclear factor of activated T-cells 4): ISO PMID:9568714
- Nos1 (nitric oxide synthase 1): IDA PMID:17913382
- Nos3 (nitric oxide synthase 3): treatment, IDA PMID:22022327
- Nppa (natriuretic peptide A): IDA PMID:2136863
- Nrf1 (nuclear respiratory factor 1): IEP PMID:17704287
- Pde5a (phosphodiesterase 5A): IMP PMID:17606845; ISO PMID:17606845
- Plat (plasminogen activator, tissue type): IEP PMID:9405184
- Ppargc1a (PPARG coactivator 1 alpha): IEP PMID:23152488
- Ppp1r13l (protein phosphatase 1, regulatory subunit 13 like): ISO from ClinVar
- Ppp3ca (protein phosphatase 3 catalytic subunit alpha): IDA PMID:16799071; ISO PMID:9568714
- Ppp3cb (protein phosphatase 3 catalytic subunit beta): IDA PMID:16496058; ISO PMID:9568714
- Prkca (protein kinase C, alpha): IDA PMID:15532718
- Prkcd (protein kinase C, delta): IDA PMID:15532718
- Ptgir (prostaglandin I2 receptor): treatment, IDA PMID:33057388
- Ptk2 (protein tyrosine kinase 2): IEP PMID:17913382
- Ptpn11 (protein tyrosine phosphatase, non-receptor type 11): ISO from ClinVar PMID:11992261
- Rfc1 (replication factor C subunit 1): IEP PMID:22720015
- Slc1a5 (solute carrier family 1 member 5): IEP PMID:23794090
- Slc39a12 (solute carrier family 39 member 12): IMP PMID:26258299 | severity, IMP PMID:26258299
- Slc39a12<em77Tja>: IMP PMID:26258299 | severity, IMP PMID:26258299
- Slc7a5 (solute carrier family 7 member 5): IEP PMID:23794090
- Slc9a1 (solute carrier family 9 member A1): IEP PMID:22588937
- Tgfa (transforming growth factor alpha): ISO from CTD PMID:18424623
- Tgfb1 (transforming growth factor, beta 1): IEP PMID:17213961
- Tnf (tumor necrosis factor): treatment, IEP PMID:26959484
- Twist1 (twist family bHLH transcription factor 1): treatment, IEP PMID:25593290
- Ucp2 (uncoupling protein 2): IEP PMID:17704287
- Ucp3 (uncoupling protein 3): IEP PMID:17704287
- Vegfa (vascular endothelial growth factor A): treatment, IEP PMID:26959484

Further genes annotated to more specific terms (68):
- Actn2 (actinin alpha 2)
- Amotl1 (angiomotin-like 1)
- Ankrd11 (ankyrin repeat domain 11)
- Apob (apolipoprotein B)
- Bmp10 (bone morphogenetic protein 10)
- Bmp7 (bone morphogenetic protein 7)
- Camk2a (calcium/calmodulin-dependent protein kinase II alpha)
- Cfc1 (cryptic, EGF-CFC family member 1)
- Chd7 (chromodomain helicase DNA binding protein 7)
- Chd8 (chromodomain helicase DNA binding protein 8)
- Cited2 (Cbp/p300 interacting transactivator with ED-rich tail 2)
- Creld1 (CRELD disulfide isomerase 1)
- Ctnnb1 (catenin beta 1)
- Dnah5 (dynein, axonemal, heavy chain 5)
- Dock1 (dedicator of cyto-kinesis 1)
- Ep300 (EP300 lysine acetyltransferase)
- Ephb4 (EPH receptor B4)
- Fgf8 (fibroblast growth factor 8)
- Flna (filamin A)
- Flnc (filamin C)
- Flt4 (Fms related receptor tyrosine kinase 4)
- Foxc1 (forkhead box C1)
- Foxc2 (forkhead box C2)
- Foxh1 (forkhead box H1)
- Gata4 (GATA binding protein 4)
- Gata5 (GATA binding protein 5)
- Gata6 (GATA binding protein 6)
- Gdf1 (growth differentiation factor 1)
- Gja5 (gap junction protein, alpha 5)
- Hdac2 (histone deacetylase 2)
- Hey2 (hes-related family bHLH transcription factor with YRPW motif 2)
- Hira (histone cell cycle regulator)
- Invs (inversin)
- Irx4 (iroquois homeobox 4)
- Itsn1 (intersectin 1)
- Jag1 (jagged canonical Notch ligand 1)
- Kat7 (lysine acetyltransferase 7)
- Kdm1a (lysine demethylase 1A)
- Kdr (kinase insert domain receptor)
- Kif1a (kinesin family member 1A)
- Kmt2d (lysine methyltransferase 2D)
- Map3k7 (mitogen activated protein kinase kinase kinase 7)
- Med13l (mediator complex subunit 13L)
- Mks1 (MKS transition zone complex subunit 1)
- mt-Co1 (cytochrome c oxidase I, mitochondrial)
- mt-Co2 (cytochrome c oxidase II, mitochondrial)
- mt-Co3 (cytochrome c oxidase III, mitochondrial)
- Mthfd1 (methylenetetrahydrofolate dehydrogenase, cyclohydrolase and formyltetrahydrofolate synthetase 1)
- Mthfr (methylenetetrahydrofolate reductase)
- Mybpc3 (myosin binding protein C3)
- Nipbl (NIPBL, cohesin loading factor)
- Nkx2-5 (NK2 homeobox 5)
- Notch1 (notch receptor 1)
- Nrp1 (neuropilin 1)
- Ntf3 (neurotrophin 3)
- Ovol2 (ovo-like zinc finger 2)
- Phc1 (polyhomeotic homolog 1)
- Pms2 (PMS1 homolog 2, mismatch repair system component)
- Robo1 (roundabout guidance receptor 1)
- Sall1 (spalt-like transcription factor 1)
- Slc39a14 (solute carrier family 39 member 14)
- Smarca4 (SWI/SNF related BAF chromatin remodeling complex subunit ATPase 4)
- Taf1 (TATA-box binding protein associated factor 1)
- Tbx1 (T-box transcription factor 1)
- Tbx20 (T-box transcription factor 20)
- Tpm1 (tropomyosin 1)
- Zfpm2 (zinc finger protein, multitype 2)
- Zmym2 (zinc finger MYM-type containing 2)

Identifier: DOID:9006102
Synonyms: hypertrophy of right ventricle; Right Ventricular Hypertrophies
Parent terms: is a Cardiomegaly
Child terms with annotated genes: tetralogy of Fallot (71)
